Gene set: Pentatricopeptide repeat
Organism: Homo sapiens
Source: Harmonizome dataset InterPro Predicted Protein Domain Annotations
Set type: protein domain
Association: protein-protein domain associations by sequence similarity to domain signatures
Measurement: association by computational motif search
Link: https://www.ebi.ac.uk/interpro/entry/IPR002885

Genes (7):
- DENND4A (DENN domain containing 4A)
- PTCD3 (pentatricopeptide repeat domain 3)
- DENND4B (DENN domain containing 4B)
- LRPPRC (leucine rich pentatricopeptide repeat containing)
- PTCD2 (pentatricopeptide repeat domain 2)
- PTCD1 (pentatricopeptide repeat domain 1)
- MRPS27 (mitochondrial ribosomal protein S27)
